alpha-1,4-glucosidase activity
Danio rerio, Gene Ontology annotations

Catalysis of the hydrolysis of terminal, non-reducing alpha-(1->4)-linked alpha-D-glucose residues with release of alpha-D-glucose.

Identifier: GO:0004558
Parent terms: is a alpha-glucosidase activity
Aspect: molecular function
Evidence codes: IBA biological aspect of ancestor; IEA electronic annotation

Genes annotated directly (3):
- ganc (glucosidase alpha, neutral C): enables, IBA
- si (sucrase-isomaltase): enables, IEA
- gaa (alpha glucosidase): enables, IBA
